GOBP_POSITIVE_REGULATION_OF_HORMONE_BIOSYNTHETIC_PROCESS
Mus musculus, MSigDB 2026.2.Mm, GO biological process

positive regulation of hormone biosynthetic process

Exact source: GO:0046886

Members (17):
Arnt, Bmp6, Cyp17a1, Dab2, Egr1, Gh, Hif1a, Igf1, Igf1r, Igf2, Lhcgr, Mc2r, Nr5a2, Pomc, Por, Ppargc1a, Wnt4
